ITGA11
Homo sapiens, miEAA, NPInter mature

microRNAs (17):
- hsa-miR-130a-3p
- hsa-miR-130b-3p
- hsa-miR-143-3p
- hsa-miR-19a-3p
- hsa-miR-19b-1-5p
- hsa-miR-301a-3p
- hsa-miR-301b-3p
- hsa-miR-3126-3p
- hsa-miR-3666
- hsa-miR-4295
- hsa-miR-454-3p
- hsa-miR-4770
- hsa-miR-516b-3p
- hsa-miR-519a-3p
- hsa-miR-519b-3p
- hsa-miR-519c-3p
- hsa-miR-6088
